Gene set: MP_ABNORMAL_PLASMACYTOID_DENDRITIC_CELL_PHYSIOLOGY
Species: Mus musculus
Database: MSigDB 2026.2.Mm, Mammalian Phenotype Ontology
Description: any functional anomaly of phagocytic dendritic cells that are morphologically similar to plasma cells, but do not express B lineage markers, and produce large amounts of alpha/beta interferons (IFN-/) in response to viral and bacterial stimuli; plasmacytoid dendritic cells are found in the thymic medulla and lymph node T cell areas and are responsible for immune tolerance
Exact source: MP:0008769

Members (12):
Tank, Tlr9, Klra17, Chi3l1, Il21r, Zdhhc2, Sting1, Slamf9, Siglech, Pacsin1, Tlr7, Cgas
